Esophagus - Muscularis Male 50-59
Homo sapiens, Enrichr library GTEx Tissues V8 2023

Set type: genes expressed above or below average in a tissue or tissue sample
Resource: https://gtexportal.org/home/

Up-regulated or higher (90):
CALD1, DHX35, KCNMB1, PRUNE2, DGKG, ADAMTSL1, PPP1R12C, ARHGEF26, ABCC1, BTC, CNTNAP3B, CACNB2, DAAM2, PALLD, KCNQ4, ZNF503, SEMA3E, ARSB, RSPO3, MYLK, MYH11, FOXF1, SLITRK3, SACK1D, FGL2,
CACNA1H, PLEKHO1, ADCY5, TOX2, EML1, S1PR3, SORBS1, DMPK, BCHE, CYSLTR1, PPP1R12A, TTC23, SYDE2, HOXB2, PGM5, FOXP1, HOXA4, DENND2A, TPBG, HPSE2, SLC27A6, ANKS1A, WLS, LSM11, HOXB4,
RGS2, DPYSL3, KANK2, PYGB, ARHGAP10, MYL9, ARMC9, EPHA7, RGMA, SYNM, FBXO30, SCUBE1, RBPMS, NTN1, RGMB, ACTG2, GIPC3, IGSF9B, TRPC6, FNBP1, CNN1, COL4A5, COL4A6, SEMA3A, KIAA0753,
HLF, NRP2, SMTN, LHCGR, NKX6-1, JPH2, CHRM3, ERVFRD-1, GPC4, CNTNAP3, ANTXR2, RARB, CCDC69, FOXF2, SLC2A12
